SNRNP70 (small nuclear ribonucleoprotein U1 subunit 70)
Homo sapiens, TransmiR v3, ChIP-seq

Level 1: binding at a predicted promoter (6):
- hsa-mir-3648-2
- hsa-mir-3143
- hsa-mir-12136
- hsa-mir-10396a
- hsa-mir-6529
- hsa-mir-3912

Level 2: binding at a promoter supported by high-throughput data (3):
hsa-mir-3173 hsa-mir-4485 hsa-mir-600
